# T cell migration (GO:0072678)

Organism: Homo sapiens
Source: miEAA, GO Annotations indirect mature

microRNAs (190):
hsa-let-7b-5p, hsa-miR-106a-3p, hsa-miR-122-5p, hsa-miR-1226-5p, hsa-miR-1236-3p, hsa-miR-1237-5p, hsa-miR-124-3p, hsa-miR-1245a, hsa-miR-125b-1-3p, hsa-miR-127-5p, hsa-miR-1289, hsa-miR-129-5p, hsa-miR-1307-3p, hsa-miR-130a-3p, hsa-miR-130b-3p, hsa-miR-1321, hsa-miR-133a-3p, hsa-miR-1343-5p, hsa-miR-143-3p, hsa-miR-144-3p, hsa-miR-148a-3p, hsa-miR-150-3p, hsa-miR-150-5p, hsa-miR-155-5p, hsa-miR-183-5p,
hsa-miR-1914-3p, hsa-miR-1915-3p, hsa-miR-192-5p, hsa-miR-198, hsa-miR-200b-3p, hsa-miR-200c-3p, hsa-miR-208a-5p, hsa-miR-208b-5p, hsa-miR-21-5p, hsa-miR-2115-5p, hsa-miR-2116-3p, hsa-miR-215-5p, hsa-miR-2467-5p, hsa-miR-26b-5p, hsa-miR-301a-3p, hsa-miR-301b-3p, hsa-miR-30b-3p, hsa-miR-3124-3p, hsa-miR-3126-5p, hsa-miR-3135b, hsa-miR-3144-5p, hsa-miR-3148, hsa-miR-3151-5p, hsa-miR-3165, hsa-miR-3175,
hsa-miR-3177-3p, hsa-miR-3185, hsa-miR-3191-3p, hsa-miR-3198, hsa-miR-335-5p, hsa-miR-338-3p, hsa-miR-345-3p, hsa-miR-34a-5p, hsa-miR-34b-3p, hsa-miR-34c-5p, hsa-miR-363-3p, hsa-miR-363-5p, hsa-miR-3652, hsa-miR-3666, hsa-miR-3675-3p, hsa-miR-3689d, hsa-miR-3691-5p, hsa-miR-3927-5p, hsa-miR-3928-5p, hsa-miR-4252, hsa-miR-4268, hsa-miR-4294, hsa-miR-4295, hsa-miR-4300, hsa-miR-4309,
hsa-miR-4315, hsa-miR-4424, hsa-miR-4430, hsa-miR-4433b-3p, hsa-miR-4435, hsa-miR-4447, hsa-miR-4448, hsa-miR-4472, hsa-miR-4488, hsa-miR-4489, hsa-miR-4510, hsa-miR-4524a-3p, hsa-miR-4530, hsa-miR-4534, hsa-miR-4536-5p, hsa-miR-4539, hsa-miR-454-3p, hsa-miR-4633-3p, hsa-miR-4635, hsa-miR-4638-5p, hsa-miR-4652-5p, hsa-miR-4691-5p, hsa-miR-4697-5p, hsa-miR-4708-5p, hsa-miR-4713-5p,
hsa-miR-4716-3p, hsa-miR-4725-5p, hsa-miR-4739, hsa-miR-4749-3p, hsa-miR-4756-5p, hsa-miR-4770, hsa-miR-4779, hsa-miR-4790-5p, hsa-miR-4795-5p, hsa-miR-483-3p, hsa-miR-500b-3p, hsa-miR-504-3p, hsa-miR-518a-3p, hsa-miR-5193, hsa-miR-5194, hsa-miR-5197-5p, hsa-miR-532-3p, hsa-miR-5579-3p, hsa-miR-5591-5p, hsa-miR-564, hsa-miR-574-5p, hsa-miR-6088, hsa-miR-6127, hsa-miR-6129, hsa-miR-6130,
hsa-miR-6133, hsa-miR-6134, hsa-miR-615-3p, hsa-miR-615-5p, hsa-miR-625-5p, hsa-miR-631, hsa-miR-640, hsa-miR-6500-5p, hsa-miR-651-3p, hsa-miR-6514-5p, hsa-miR-660-3p, hsa-miR-664b-5p, hsa-miR-665, hsa-miR-6726-5p, hsa-miR-6731-5p, hsa-miR-6734-5p, hsa-miR-6738-5p, hsa-miR-6742-5p, hsa-miR-6745, hsa-miR-6746-5p, hsa-miR-6748-5p, hsa-miR-6749-3p, hsa-miR-6756-5p, hsa-miR-6764-5p, hsa-miR-6766-5p,
hsa-miR-6770-5p, hsa-miR-6772-3p, hsa-miR-6783-5p, hsa-miR-6792-3p, hsa-miR-6794-3p, hsa-miR-6794-5p, hsa-miR-6796-5p, hsa-miR-6798-5p, hsa-miR-6800-5p, hsa-miR-6802-5p, hsa-miR-6806-3p, hsa-miR-6807-5p, hsa-miR-6810-5p, hsa-miR-6822-3p, hsa-miR-6824-5p, hsa-miR-6830-5p, hsa-miR-6834-5p, hsa-miR-6845-3p, hsa-miR-6846-5p, hsa-miR-6848-5p, hsa-miR-6851-5p, hsa-miR-6875-5p, hsa-miR-6879-3p, hsa-miR-6881-3p, hsa-miR-7106-5p,
hsa-miR-7113-5p, hsa-miR-765, hsa-miR-766-3p, hsa-miR-7843-3p, hsa-miR-7977, hsa-miR-8055, hsa-miR-8065, hsa-miR-8079, hsa-miR-8082, hsa-miR-8085, hsa-miR-877-3p, hsa-miR-920, hsa-miR-92a-2-5p, hsa-miR-939-5p, hsa-miR-9500
